mitotic prometaphase
Drosophila melanogaster, FlyBase phenotype annotations (phenotypic class, or the anatomical structure affected)

Genes whose perturbation gives this phenotype (3):
- Cenp-C (Centromeric protein-C): Cenp-C<unspecified> PMID:16140985
- chb (chromosome bows): chb<mast5> (maternal effect) PMID:12034769
- ida (imaginal discs arrested): ida<Δ107> PMID:11870214; ida<D14> PMID:11870214
